Organism: Dictyostelium discoideum
Source: Gene Ontology annotations
Aspect: biological process
Evidence codes: IDA direct assay; IMP mutant phenotype

Genes annotated directly (4):
- abkD (ABC1 family protein kinase): acts upstream of or within, IMP PMID:18272966
- pikG (phosphatidylinositol 3-kinase): acts upstream of or within, IMP PMID:18272966
- tgrB1 (IPT/TIG domain-containing protein): involved in, IDA PMID:28120827; IMP PMID:38734736
- tgrC1 (IPT/TIG domain-containing protein): involved in, IDA PMID:28120827

GO term: altruistic, chimeric sorocarp development
Development of a chimeric sorocarp in which cells of all genotypes have an equal chance of becoming a spore cell.
Identifier: GO:0099138
Synonyms: fully co-operative, chimeric sorocarp development
Parent terms: is a chimeric sorocarp development; is a altruistic, chimeric, non-reproductive fruiting body development
